# negative regulation of voltage-gated potassium channel activity (GO:1903817)

Organism: Homo sapiens
Source: miEAA, GO Annotations mature

microRNAs (4):
hsa-miR-103a-3p, hsa-miR-153-3p, hsa-miR-29b-3p, hsa-miR-30d-5p
